Carbon-oxygen ligases (COLIG)
Drosophila melanogaster, FlyBase gene groups

Identifier: FBgg0000810
Parent terms: subgroup of Ligases (LIG)
Child terms with annotated genes: Aminoacyl-trna synthetase-like (AARSL) (2); Aminoacyl-trna synthetases (AARS) (36)

Aminoacyl-trna synthetase-like (AARSL) (2):
CG10802 CG8097

Aminoacyl-trna synthetases (AARS) (36):
- GluProRS (Glutamyl-prolyl-tRNA synthetase)
- PheRS-m (Phenylalanyl-tRNA synthetase, mitochondrial)
- LysRS (Lysyl-tRNA synthetase)
- TyrRS-m (Tyrosyl-tRNA synthetase, mitochondrial)
- MetRS (Methionyl-tRNA synthetase)
- SerRS (Seryl-tRNA synthetase)
- Slimp (Seryl-tRNA synthetase-like insect mitochondrial protein)
- GlnRS (Glutaminyl-tRNA synthetase)
- ValRS-m (Valyl-tRNA synthetase, mitochondrial)
- AspRS-m (Aspartyl-tRNA synthetase, mitochondrial)
- SerRS-m (Seryl-tRNA synthetase, mitochondrial)
- AlaRS (Alanyl-tRNA synthetase)
- LeuRS-m (Leucyl-tRNA synthetase, mitochondrial)
- AspRS (Aspartyl-tRNA synthetase)
- ThrRS (Threonyl-tRNA synthetase)
- ArgRS-m (Arginyl-tRNA synthetase, mitochondrial)
- alpha-PheRS (Phenylalanyl-tRNA synthetase, alpha-subunit)
- TyrRS (Tyrosyl-tRNA synthetase)
- TrpRS-m (Tryptophanyl-tRNA synthetase, mitochondrial)
- MetRS-m (Methionyl-tRNA synthetase, mitochondrial)
- GluRS-m (Glutamyl-tRNA synthetase, mitochondrial)
- AlaRS-m (Alanyl-tRNA synthetase, mitochondrial)
- AsnRS (Asparaginyl-tRNA synthetase)
- ProRS-m (Prolyl-tRNA synthetase, mitochondrial)
- HisRS (Histidyl-tRNA synthetase)
- beta-PheRS (Phenylalanyl-tRNA synthetase, beta-subunit)
- TrpRS (Tryptophanyl-tRNA synthetase)
- ArgRS (Arginyl-tRNA synthetase)
- CysRS-m (Cysteinyl-tRNA synthetase, mitochondrial)
- AsnRS-m (Asparaginyl-tRNA synthetase, mitochondrial)
- ValRS (Valyl-tRNA synthetase)
- GlyRS (Glycyl-tRNA synthetase)
- IleRS (Isoleucyl-tRNA synthetase)
- CysRS (Cysteinyl-tRNA synthetase)
- IleRS-m (Isoleucyl-tRNA synthetase, mitochondrial)
- LeuRS (Leucyl-tRNA synthetase)
